# epidermolysis bullosa simplex 2F, with mottled pigmentation

Organism: Homo sapiens
Source: GenCC gene-disease validity submissions

Genes (2):
- KRT14 (keratin 14): supportive (autosomal dominant, Orphanet) PMID:16601668 PMID:20301543
- KRT5 (keratin 5): strong (autosomal dominant, Genomics England PanelApp); supportive (autosomal dominant, Orphanet) PMID:20301543; definitive (autosomal dominant, G2P) PMID:8799157

Identifier: MONDO:0007556
